# histone deacetylase activity

Organism: Mus musculus
Source: miEAA, miRPathDB GO Molecular function mature

microRNAs (1):
- mmu-miR-2861
